GO term: NLRP6 inflammasome complex
Species: Rattus norvegicus
Database: Gene Ontology annotations
Description: An inflammasome complex that consists of NLRP6, PYCARD/ASC and caspase-1 or caspase-4/caspase-11.
Identifier: GO:0140738
Parent terms: is a canonical inflammasome complex
Aspect: cellular component
Evidence codes: IEA electronic annotation; ISO sequence orthology; ISS sequence or structural similarity

Genes annotated directly (2):
- Nlrp6 (NLR family, pyrin domain containing 6): part of, ISS; ISO
- Pycard (PYD and CARD domain containing): part of, IEA; ISO
